terminal subparaventricular area of THyA
Mus musculus (genes given as human orthologs), Harmonizome dataset Allen Brain Atlas Adult Mouse Brain Tissue Gene Expression Profiles

Set type: tissue
Association: gene-tissue associations by differential expression of gene across tissues
Measurement: gene expression by in situ hybridization

High expression (661):
N4BP2L1, LTF, SLC29A3, C9orf152, CFAP77, KANSL1, CAMSAP1, DDX19B, SPINT1, CEACAM1, COG2, AGA, BCL2L14, RMI1, MMRN1, CCDC178, PKD1L1, DIO2, CHD1, AHCY, SDSL, PRRC2B, ODAD4, KRT8, ADAMTS1,
DCXR, TARS1, ZSCAN10, DAAM1, GOLGA5, EXOSC7, GSTP1, ALKBH8, RPN2, HNRNPD, TMEM248, NR5A1, UMOD, CCT6B, SAMSN1, TUBAL3, CNOT10, HNF4A, BTG3, POLDIP3, SET, FEZF1, IFNAR1, P2RX2, POLE3,
COQ4, EFNA2, NOTUM, BRD3, RFTN1, PRKD3, ZNF346, TLR6, TSPAN10, QRFP, KISS1R, NXPE2, CHIA, SPINK5, G6PC1, INTS9, CCDC78, SSH3, CLN3, USP11, PUSL1, DDX39B, TBL3, GRHL2, TOMM20,
CPLANE1, LY86, NAPRT, NUP88, PCDHB2, GCA, NOL3, COQ8B, RPL10, GPR17, ITGB6, CXCL10, AMACR, RETN, ISCA1, CD8B, PRPSAP1, IFRD2, MFAP2, VTI1B, CD320, NAB2, CWC15, CMTM7, ANKMY2,
ZHX1, TMEM9, RECQL5, GTF2H1, SLC51A, ERP44, GPATCH2, ALPG, ATG10, TMEM190, VPS11, PCSK1, FBXO10, C1GALT1, CCN4, IL4, FAIM2, PLAUR, COLEC11, BHLHA15, SLC67A1, TMEM208, IFITM3, HSD3B2, CTSS,
ACTBL2, VIP, P3H3, LMBR1, NSUN2, CDX1, ZNF598, RBBP8, PCYOX1, CD5, ESYT3, TMBIM6, POLR2C, MANSC1, PLSCR1, WDHD1, CUL7, IFNE, KAZN, SPATA9, AVP, FTCD, NGB, LYSET, RRP12,
SASS6, SULT1C3, SMIM3, ERP29, MED7, CAAP1, UFSP1, AMHR2, DNAAF5, CMTR1, BSPRY, SLC24A1, C14orf119, AADAC, ATP13A4, TMEM128, LRRC45, LGALS2, PRKCSH, DES, CAV3, UBE2T, PECR, KMT5C, CEP63,
EXOC6, ISLR, AGPAT5, SCARA5, JAG1, ACP2, VANGL2, CTDSPL2, BLOC1S3, FAM78A, MPG, FBXO21, DPH6, CLDN22, SELL, MBL2, METTL22, HOOK2, GPR149, DAXX, ARRDC1, DNAJC11, GABRP, ADAM28, ARL2BP,
ASPN, CSPG5, IFIT1B, DPAGT1, NFKBID, OR56A4, IGBP1, GNAI2, RARS1, RIPPLY3, PARP9, CELSR3, NATD1, OXNAD1, ZDHHC20, GALNT1, SLC15A2, ANXA13, GPS1, BBOX1, NSMCE1, MLANA, SLC5A11, ILF3, CFAP45,
JMJD8, EGFL7, TMPRSS11A, SLC22A24, STAG3, CHRM5, MRPL32, IKZF1, CEP120, DERA, MAPKAP1, PKHD1, MOGAT2, DPPA4, E2F1, TEAD2, MASP2, MYD88, HYCC1, IGF2BP1, SND1, ORMDL3, CYP2F1, ADCYAP1, STARD3NL,
HSD17B13, PMCH, PLPP2, AKR1B10, ERN1, TFCP2, CBX5, SMPD2, TMEM219, F2, REG1A, SDCBP2, DEGS2, OPN4, YIPF6, SLC25A32, DPF2, MTIF2, BCL2L10, LAIR1, TMED4, FBP2, TMEFF1, VMO1, HTR3B,
ALDH16A1, FOXB1, POMC, INO80, GET1, SLC25A38, GPR85, ZBTB5, GNB2, ALDH1L2, FGFR3, SGCE, USB1, IGFBP1, EPPIN-WFDC6, MGAT1, NUP58, MACROD1, UPP2, RPS15, RBBP6, UCKL1, CLCA2, ITIH3, SLC26A8,
RNF25, RPP21, MORN1, TXNDC5, MTARC1, GIN1, BLCAP, CYP26A1, TMT1A, ZCCHC9, REXO2, RNPC3, HEMGN, MUC13, GLOD5, LRRC42, VASH2, CIAO3, SERPINA1, MMP9, CD5L, BTF3L4, ITIH1, HAP1, IDO2,
JAM2, DHCR7, FZD6, IRF1, PPP1R26, AIMP2, ABCB4, OTP, S100PBP, NXF1, SLC4A1, RCBTB2, CSN2, CDK20, DPP7, ZBP1, TMT1B, MRPS23, NADSYN1, PNPLA2, UGT2B10, SULT1B1, RNF139, MLC1, TAP1,
ARMCX3, FKBP6, RPS7, MAGED1, NEO1, TRMT11, REC8, SFT2D2, SLC33A1, EIF3I, TCL1A, ART4, MTMR10, RPS21, DGKG, BRWD1, ACOXL, TNPO1, ARR3, HOOK3, STYXL1, AP4M1, MCM3AP, FAM53A, NR1D1,
EAF2, TUBG2, STK4, PFKL, SLC43A1, LYRM2, DEPTOR, LAD1, CFAP418, MAGEB16, TXNIP, CSTF2, MMP11, FMO1, GNAS, WDR46, AFF4, SSR2, MCM4, SNRNP70, SMC5, RAB27A, LANCL1, POU2F2, PLSCR3,
DNASE2, SPCS2, PEG10, RBMX2, RANGAP1, CCDC77, ARL6, HBS1L, RNF144B, SLC22A12, SLPI, RS1, TES, SGPP1, PPP1R14C, MYOZ1, PEX3, TNFRSF17, IMMP2L, CPA1, MACROH2A2, RPS25, CD99L2, RPF2, FBXL4,
CLNK, LRRC40, ZCCHC18, EIF3M, RCAN1, LRIG1, JADE1, DCDC2, TAF12, MTTP, NCK2, RPL11, SLAMF1, MYPN, IAPP, ARG1, KMO, OXT, DDX5, MTHFR, SECTM1, REPS1, SPINT2, RBP4, SYNGR3,
ARHGAP36, CRIP1, PARP8, MEIG1, ANAPC5, DISP3, ARHGAP45, RABL3, ZNF691, PCSK1N, PAFAH2, ENOX1, TMEM106C, SLC44A4, PRPF3, TIPIN, GTF2H2, RPL17, COL9A2, ZAN, MATN4, CD86, CRABP1, AQP7, NUBP2,
CLDN6, CFAP100, ESR1, DDX39A, EARS2, POPDC1, LUM, CDKN2C, GALK1, UBE2Q2, MPO, PAN3, GAST, PHKB, AADAT, ASL, ZPR1, SDHA, ZNF267, ZC2HC1B, PLA2G10, VPS13C, EMC3, BMP15, GTF3C5,
ELF1, TM9SF1, CCNB1, GRAMD1A, DYNC2H1, RPA3, RGS1, TRIP4, KRCC1, DYNC2LI1, ATOH1, THAP2, SPATS2, DPP6, APLF, CDHR2, ITGB7, LUC7L, PDIA2, RRS1, SSH1, NTRK2, SPTLC3, CAMP, MATCAP2,
FBP1, P3H4, PSMD4, SLC5A2, SLC47A1, PDIK1L, NCAM2, DEPP1, RHEBL1, HSD3B7, MUC15, WSB1, WDR55, FASTKD4, HPDL, FBXW10, SLC5A12, REV3L, GNL3L, PADI6, MKLN1, RNASE4, TRPT1, EFHD1, HLCS,
UNG, GJB6, ABCC9, LGALS8, UGT1A3, HEATR1, NRSN2, NFIL3, NLRP5, CXCL13, VWA1, SHQ1, GNMT, CATSPER3, TRAPPC14, SLC35F6, FGG, SZRD1, REEP6, WBP4, MAP3K19, TTLL12, APPBP2, ADH7, TPP2,
B4GALT3, TMEM9B, ACCS, CCL22, PPP4C, KLHL15, PIK3C2A, STAB1, MYL12B, FAIM, DAPK2, TMEM176A, HSD3B1, MKNK1, KLF15, CRIPTO, EPX, RNF180, NDN, CDH4, PTDSS2, SLC16A10, PCTP, TRIM50, PABPC4,
PABPN1, TBC1D23, MAJIN, SMTN, MYBBP1A, CD44, SLC17A9, BIK, ACVR2B, RCC1, MAGEL2, SLC45A3, HCRT, PANX3, OLIG1, DUSP19, PIK3R4, KPRP, SFPQ, KRTCAP2, SEMA4F, CASTOR1, ONECUT1, SFXN2, VCPKMT,
ANGEL2, PSAP, GARRE1, NR2C1, NLRX1, WEE2, PLCD1, IL27RA, RALGDS, DPM3, SLC5A3, RFX4, GNPAT, RLBP1, DDX55, KCNV2, ZNF8, PLAGL1, RNF40, HERC1, GSTA3, SH3YL1, ZSCAN20, ICAM4, CDC42EP2,
PSMA8, TERF1, FCRL1, ZNF354A, COX7A2, ZG16, H2BC10, GPR50, MYCBP2, PAK3, RIOX2

Low expression (783):
TBX20, FUT2, ZNF212, WDR17, VAX2, HDAC9, PTK7, OTOP2, PIH1D1, JAK1, TAF1B, RABEP1, PEX11G, CNEP1R1, INSC, CXCR5, IGFN1, NYAP2, HILPDA, KRT16, ZNF18, SELENOI, OGDHL, NDC80, MKKS,
LRRTM3, GLT1D1, SMC1A, CHST14, KSR1, SLCO5A1, PLGRKT, EEF1AKMT1, GNAL, PRORP, NLN, TMEM216, ARHGEF19, HAPLN1, ACSL4, JRKL, COG6, MSRB3, PAK5, PGS1, KPNA2, LARP4, FYTTD1, HOXA6, TMBIM4,
LOC100132146, ZNF778, BUD13, PLAA, MAPK13, SPSB2, NAPG, FUT9, EGR2, BNC2, ARHGEF37, ASAP1, RAB11FIP5, TG, MED24, ATG16L1, COQ10A, GPR158, ST6GALNAC2, TLK1, TRIM23, PAIP1, ING3, PPP1R3D, RASA2,
GNG13, CCDC27, MARK1, CLDN14, IL12A, ARHGAP42, SLC12A4, PIGO, RAPGEF2, NCBP1, KHDC4, FBXO27, IRAG2, ZC3H7B, PRRG1, FOXRED2, DHPS, COMMD9, ABT1, IKBKG, NUDT19, TP53INP2, TPRG1, CD72, COL4A6,
ZNF326, ZFP62, EBAG9, PRPF40B, WARS1, PABPC5, ZZZ3, SMOC2, MFAP3L, FMO3, LRP4, CALN1, LBR, SPEG, TSPYL5, RMP64, NEUROD6, CYTH3, TRIM14, PNPT1, METAP1, COIL, SEC23A, PTER, BTBD8,
CAPN1, DHX38, SPRED2, TFDP2, HECTD1, POLR2J, RRAS2, EAF1, ARL14EP, AP1G2, SUN3, HSD17B1, TATDN3, CEP43, LATS2, PPARGC1B, ORC2, SIN3A, SCUBE1, CASP14, POLG, ATG12, TMEM165, ZDHHC14, PSPN,
TRAK1, RARB, PITRM1, OR2B11, ZFC3H1, EHD3, PIGW, PSME4, PCDHGA2, ATP6AP2, MYO1E, MSL2, BACH2, CDK16, NPLOC4, PPP1R3A, EIF3J, ZFTA, PPP1R2, KCND1, NAF1, C6orf47, KRT35, BNIP1, ATP6V1G1,
CRTAM, TMPRSS15, TRIM36, RPS6KA3, ADRA1D, LRRC52, ARMC6, SGPL1, APOL2, CACNB4, TAMM41, WTAP, TSC22D2, NPAT, DCAF6, MIEF1, PKNOX2, RAB3IP, RMDN3, PPP4R2, ATP5MJ, EIF4E2, HEXA, IPO11, MGAT3,
ABHD6, YBX2, RWDD1, TTC19, RAPGEF6, CCDC66, ILRUN, DOT1L, COQ3, MSH5, DDX1, OR8D4, APOO, HSD17B7, MAPK8, PCYT1A, PYGO2, CAP2, KHDRBS3, TDO2, IQCJ, CBX6, CD207, SLC7A8, MTRF1L,
VCPIP1, ANKRD34C, NOTCH1, AKAP6, ABHD17A, RB1CC1, HPGD, PPP3R2, ZNF382, KIAA1217, ARHGEF11, DDX54, CPEB3, KYAT3, C11orf87, ABO, MOB4, SNX29, DCAF5, PPM1J, RUVBL1, EGLN1, TRPC3, PDCD2L, SLC34A3,
MIPOL1, IMPA1, CELSR1, MLLT6, CRB2, ARL4D, CCSER2, H1-0, PRDM2, PRDM5, RTP2, MPC1, GLS2, SLC75A1, DSTYK, AGTPBP1, FBXO33, FRMPD4, TMEM256, TENT4B, TTC39B, VAV2, CEP152, LMAN2, POU3F4,
ZFAND4, CACNA2D4, BLM, ACVR1, MITF, ZNF296, REEP1, PCDHA2, BDP1, STX8, ABCG1, OLA1, TSC1, FBXO34, MNAT1, FEN1, ENO1, PDHX, PARP1, BABAM1, WDR70, YTHDF1, CSNK2A2, DDA1, RNF216,
FAM185A, ZFAT, MRTFA, AMN1, SCRT1, MRS2, CNOT11, C18orf32, WDR20, SCN8A, WDTC1, TWIST1, GSPT1, KIF27, SLC25A40, IFNGR2, ATXN7L3, DMRTA1, GAL3ST2, NMNAT1, EFR3A, KCNMA1, RTF2, AKR1C3, COQ8A,
MRPL49, NKIRAS1, SOAT1, PTRH1, PMPCA, CTNNA2, PCDHB8, SLC9A4, IPO7, CYP2S1, ACAT2, DIXDC1, ST3GAL5, NABP1, MBTPS2, NCBP2, EPC1, EIF4B, ANKS1A, AQR, KLF8, PDS5A, RNF166, PGBD1, ACOT4,
PTCD3, ATP5MG, SNF8, TRIM37, CDC42BPB, DESI2, PSMD13, NPAS3, PPM1B, BAG5, ADGRL1, APBB2, CCDC186, SNAP23, FBXW8, TMEM44, UIMC1, FMO4, MRPL34, LGI2, CCDC174, PDAP1, HACE1, CASC3, ACTR6,
SLC4A7, PTHLH, EVI5, YPEL4, CCNI, WASF3, BOD1L1, ARSJ, FKBP8, TBX4, NHSL1, BMP8A, UPK1A, ISCA2, MMP10, AARD, FOXK1, MSANTD4, CRISPLD1, KRT222, MTHFS, MUC5B, IL4I1, RGS7BP, MAN1C1,
YIF1B, EEF1AKMT2, PCM1, PCDHAC2, NR1H2, UBE2Q1, KLHL38, GRIN2D, UBE2D1, SMAD4, SYNDIG1L, TRIM33, TUFM, LPCAT4, CCDC85B, PDE12, CNTN4, MAP2K2, RALGAPA2, NIT1, HEATR3, ZBTB17, SLC35E2B, GOLPH3, DOCK5,
B4GALNT3, AP1M1, CACNG7, GALNT9, PRSS21, ARPP19, TLK2, PLCXD3, LOC100506944, FBXO42, CCNE1, KPNA4, PTPRE, ZNF292, CDKL4, BBOF1, LRRC59, PLEKHD1, SYT7, NUP85, OSBPL8, NRIP3, C12orf71, PNLIPRP1, MGAT5,
AOPEP, WNK2, P2RX4, HCFC1R1, PYGO1, EIF5A2, FHIP2B, PEX13, SPTAN1, ATP1A1, MIX23, HOXD1, PSMB2, GRIN1, PURB, GPKOW, INHBB, RASSF5, RHOT1, MICU1, PRRT3, COPS9, FLT4, CLTC, DEPDC5,
FAM120A, RIMS4, ZMAT3, PPP2R2A, DVL3, TEX30, CERK, MEGF9, TFF3, CAMK1D, ENY2, PTPN4, GOT2, SLC35D4, RAB34, ZDHHC16, CHMP2B, NPEPL1, MMP24, KDM3B, NDUFV1, KDM7A, RIMS1, NDUFA10, FMR1,
PALS2, FARSA, SUDS3, YTHDC2, TPR, TFIP11, SMAD1, KANSL1L, GRB14, ZBBX, PREB, GAPDH, NEB, NAALADL2, MRE11, OTC, COL12A1, MCHR1, ACP1, LRP2, MGAT5B, PEBP1, KRT12, NXPE3, METTL4,
KLHL12, PEX26, DHRS4, ATP5MC1, EML1, UNC93A, RAPGEF5, RBM15, DHX36, EMC7, BSN, QPRT, SYCE2, HECW2, CTR9, SHROOM2, TUBGCP4, LSM14B, FCER1A, INTS15, UEVLD, MTCH2, PURG, GABPB2, DIS3L,
CASP8AP2, CFAP74, NPNT, ISG20L2, BARX1, PTPN20, RAB12, ADAMTS17, WNT5B, AHDC1, HTR2B, SHBG, TPI1, RAD52, CIBAR1, ZIK1, ARHGEF28, GRAMD2A, ATRIP, SDHAF3, MRPL3, RBAK, RAB11A, KCNS3, NT5C1A,
TRAPPC8, MCCC1, PLPBP, TMCC2, GEMIN6, RIOX1, SH3GL1, QRSL1, ASB13, ELP1, DHX37, HDX, DSTN, PRR9, ZNF665, TRAPPC11, YDJC, ARK2N, GRIN2A, ZBTB10, COX20, ANXA11, ORAI2, FOXN4, WSB2,
ANKLE2, IFFO1, RNASEH1, AMPH, TMEM151B, TEDC1, INPP4A, IGF1R, DRC7, ATP6V1G2, GID4, KCNK4, RBKS, OSBP, PPM1H, EPG5, CCDC154, MYBPHL, CPEB1, MECR, PDCL, ABCA7, BRD7, PDZD7, NECTIN4,
NEUROG2, TIMM10, GK, SEMA7A, ARHGAP39, RECQL4, BMP5, SF3B1, YIPF1, PATJ, FBXL15, PRPF39, TRNAU1AP, FGF4, RAD50, TRAF3, NDUFB2, FAM170A, NSMF, GPRIN3, SRARP, INPP5J, PANX2, TBC1D9, LRRC14,
RHOA, PDSS2, ATP13A1, SCYL2, MISO1, QTMAN, FAM131B, ATG4C, DFFB, SNX32, RPS19BP1, PFN1, DECR2, PEDS1, PTPRC, XRCC3, FNDC4, BAP1, SPPL2C, BRF2, EN1, CASP16P, SSTR5, PSMC1, IFNGR1,
COX14, SPICE1, NDRG4, KBTBD7, THSD7A, SPX, ARF4, GPATCH8, MICALL1, KLF10, SLC38A12, AKR1E2, ZNF266, STAT2, ADAMTS15, PRMT9, BTBD6, NSMCE2, ADARB1, ITGA7, NCAPD3, GTPBP1, SCIN, ATP5F1D, ASXL1,
RGS6, ZNF846, TDP2, FIBCD1, TRADD, CEP126, EIF4E, MAPK10, LMBRD2, RAPH1, NSD1, DPP9, SPG11, FUT1, PRELID3A, GRK2, AKNAD1, ARL8B, PATE2, ZC3HAV1L, INTS2, SERINC2, SLC25A21, RAB4A, SEL1L3,
CCDC177, CHM, TMED5, NUDT5, NDUFC1, SYTL2, MAP1LC3A, LIF, GLT8D2, MOB2, OR2T8, SLC24A4, DTL, MYO5A, PLS1, CA1, GPR21, FBXO7, EMC4, CRYGB, BICD1, EPHA3, FSIP2, ZBTB46, BMS1,
MYDGF, PTPN21, ASCC1, GRAMD1B, PEX11B, STBD1, ANKMY1, GRIK4, ENPEP, CDS1, SLC3A2, SLC50A1, KATNB1, SLC22A16, THEM6, BMP1, TTC21B, NCKAP1, OSGEPL1, PCGF3, ELAC2, PTPN7, VIPAS39, B3GALT1, GPR155,
BMPR2, DHH, SEL1L, TTC28, C1orf216, RO60, COG3, TRIM35
